ligase activity, forming phosphoric ester bonds
Dictyostelium discoideum, Gene Ontology annotations

Catalysis of the joining of two molecules, or two groups within a single molecule, via a phosphoric ester bond, with the concomitant hydrolysis of the diphosphate bond in ATP or a similar triphosphate.

Identifier: GO:0016886
Parent terms: is a ligase activity
Child terms with annotated genes: DNA ligase activity (5); RNA-3'-phosphate cyclase activity (1); RNA ligase activity (1)
Aspect: molecular function
Evidence codes: IEA electronic annotation

Genes annotated directly (1):
- DDB_G0278481 (UPF0027 family protein): enables, IEA

Further genes annotated to more specific terms (6):
- lig3 (BRCT domain-containing protein)
- lig4 (BRCT domain-containing protein)
- lig1 (DNA ligase I)
- DDB_G0291872 (PARP-type zinc finger-containing protein)
- DDB_G0282299 (BRCT domain-containing protein)
- rtc1 (RNA 3'-terminal phosphate cyclase)
